# POU3F1 (POU class 3 homeobox 1)

Organism: Homo sapiens
Source: ChEA3 tissue library, other lower GI
Content: genes co-expressed with the factor in samples of this tissue

Co-expressed genes (300):
DYNC1I2P1, TMEM14DP, RPS7P9, ARL6IP1P3, RPSAP33, XXYAC-YRM2136_A.2, GARIN6, ABC7-42391500H16.4, IGHV5-78, TAL2, AQP7P4, AC079248.1, RP4-633I8.3, HSPD1P16, RP11-190G13.4, DSG1, CTD-2063L20.1, CTD-2318O12.1, MEIOSIN, GGTLC1, OR5G5P, ISCA2P1, RNF133, NPIPB7, RP1-228H13.2,
RP11-162O14.1, RP11-162O14.2, AC087163.2, C5orf52, PSORS1C2, RP5-837I24.1, RP11-341N2.5, RP11-288G3.3, NPM1P33, RP13-638C3.6, SLC4A1APP1, HSP90B2P, AC026271.5, AC006014.7, RP11-788M5.3, REM2, AGAP14P, SOWAHD, RPS7P11, BRS3, RP11-19G24.1, NAP1L4P1, RP11-401E5.2, TRAV30, RP11-321N4.5,
MTCYBP22, GPER1, RP11-597G23.1, HMGA1P8, FAM86GP, RPL19P11, KRT19P1, SEPTIN7P1, RP11-382J24.2, RP11-459A10.1, MACROD1, CTA-313A17.3, TBC1D22B, ZDHHC8BP, TCHP, TUBB1, HMGB1P10, RPL13P2, KRTAP5-6, BHLHE22, DNAAF8, KATNB1, RP11-941H19.2, AKAP3, BNIP3P25,
DND1P1, RP11-183G22.1, PARP1P2, CTC-461H2.3, EI24P4, RP13-198D9.4, MARK2P12, YIPF1, MRPS17P9, ANP32CP, FAM197Y6, FAM197Y8, RP11-338C15.2, ZSCAN10, RP11-779O18.2, RPL37P25, RP3-341D10.1, RPS12P2, AC108059.4, FAM197Y2, RNASEH2CP1, MEF2AP1, RP11-532L16.1, ZNF70P1, RP11-216P16.6,
ZSWIM5P3, CTD-2301A4.3, RP11-345J13.1, QRSL1P2, SLC12A3, RP11-307N16.7, PARS2, HIGD2B, CSPG4P3Y, CSPG4P4Y, RP11-73B2.6, EEF1A1P24, RP1-182O16.2, XTBD1P1, RP11-486O13.5, PPIAP32, FRG2, EFCAB14P1, ALG1L15P, TNFSF9, OR13I1P, MESP1, TEDDM1, GAPDHP62, SLC22A9,
GTPBP3, SRARP, STRA8, RP11-48B14.1, RPL12P4, RPS24P18, ATP8B3, MTND2P11, H2AP, RPL5P6, DRD5, APEX2, PORCN, DCAKD, AP5S1, HEXIM2, EZH2P1, COPS8P2, HECW1, OR7E161P, AC002398.9, TUBB4BP6, ARHGAP42P3, RP11-269M20.1, RPL5P7,
RP13-235E23.1, METTL27, RPL31P47, SPATA31D5P, CTD-2015H6.2, BCRP1, YWHAZP5, RP11-63K6.4, ZNF821, RP11-173E2.1, SLC25A6P2, QRSL1P1, FOXA2, C8orf74, AL353898.1, CTD-2105E13.6, RP11-259P15.1, RP1-140K8.2, HAUS6P3, NR2E1, AC009963.5, AC104297.1, KLF3P1, GRWD1, BRD7P5,
CLEC18B, GPR4, ZNF280A, NPM1P47, LOC102723475, RPS7P5, NOTO, XAGE5, NEFHP1, SSR4P1, CTD-2623H2.7, WDR18, MTCO1P55, SLC22A25, CH507-42P11.1, RPS4XP3, RPS10P20, RP11-187C18.4, ZNF835, RP11-305M3.2, HMGN2P3, RP11-477G18.1, TFPT, HNRNPA1P76, LDC1P,
SUOX, SMTNL1, RPL13AP3, RPL31P15, BAK1P1, RP11-52B19.1, RP4-583P15.14, GOT2P2, LYPLA2P3, PNMA5, GARIN4, PHB1P19, CFHR1, AC012358.4, RP11-216L13.21, TMEM169, AMT, TUBG2, SLC25A15P5, GUSB, SKIC2, CTD-2410N18.1, DLX6, ZNF519P3, GLI4,
MTATP6P27, RP11-211G3.2, RP1-40G4P.1, DNMT3B, DPH1, NKPD1, ILDR2, ACTG1P10, ZNF250, RPL21P132, GOLGA6L10, CTA-242H14.1, RP11-39E3.4, CCDC28A, RP11-1281K21.1, VN2R17P, GLOD5, MADCAM1, FOXP3, OCEL1, AC011933.2, FMO7P, CAMTA1, RP11-486B10.4, ZNF771,
GALP, RP3-466I7.1, CACNG6, FUNDC2P2, LRRC10, ADAMTSL2, MEIOC, RP11-255B23.1, KATNA1, DUX4L51, RP11-234B24.6, SWSAP1, MTATP6P25, RPSA2, SNRPCP3, B4GALT3, PRELID3A, AVPR1B, FGD5P1, LTC4S, ZFHX2, WASH3P, PPP1R13B, RP1-169K13.3, INGX,
RPL35AP23, RP11-393N4.2, ARHGEF39, RP11-574K11.27, RP4-742C19.12, RPL9P28, LL0XNC01-131B10.2, CATSPER1, SURF2, TMEM115, RPS24P17, CASTOR1, TENT5B, CTD-2014B16.2, RP11-262H14.5, HMGB1P19, EFCAB10, LCN6, CDC42P6, DNAJB1, ANKRD62, RP11-301A5.2, PRR29, CTD-2666L21.3, KDM4B
